Organism: Aspergillus nidulans FGSC A4
Source: Gene Ontology annotations
Aspect: biological process
Evidence codes: IBA biological aspect of ancestor

Genes annotated directly: involved in, IBA (5):
ANIA_00830, ANIA_10902, ANIA_02822, ANIA_07618, ANIA_03915

GO term: water transport
The directed movement of water (H2O) into, out of or within a cell, or between cells, by means of some agent such as a transporter or pore.
Identifier: GO:0006833
Parent terms: is a fluid transport
